Gene set: KMS-12-BM
Species: Homo sapiens
Database: Harmonizome dataset Klijn et al., Nat. Biotechnol., 2015 Cell Line Gene Expression Profiles
Description: cell line derived from haematopoietic_and_lymphoid_tissue (Cancer Cell Line Encyclopedia)
Set type: cell line
Association: gene-cell line associations by differential expression of gene across cell lines
Measurement: gene expression by RNA-seq

High expression (1640):
PAXIP1-AS2, PAXIP1, ERCC4, FCHSD2, ZMIZ2, SLC9B2, PUS7, PARD6G-AS1, GAS6-AS1, DCAF1, MIR17HG, UBP1, MGA, CHMP7, UPF3A, ZNF200, HMGN4, MRE11, TTC41P, ACSS1, TPP2, CARNMT1, PSMA2, FAM78A, AP5B1,
POLD2, RFX7, FDXACB1, RASA4CP, CHEK1, NUP205, TRPM7, JAKMIP3, ZNF37A, ATAD5, LOC646762, SNORA9, ZNF33A, ANXA11, STPG3, ERVK13-1, MTA1, STPG3-AS1, CEP128, LOC642236, CWF19L2, STK4, LOC100129148, BLOC1S5-TXNDC5, CDCA5,
SLC25A40, TRAF3, SMG1, SIRT4, UBR5, LUC7L2, MARF1, SMYD4, RBM25, PGAP2, SMCHD1, NUMB, LOC100132352, FAM185A, PM20D2, PPWD1, DBF4, SPEN, RAD51, QRICH1, ZBTB44, MDN1, FZD3, C1QTNF9B, PHKA1,
ARHGEF12, APPL1, GPT, SLTM, CCDC191, ZNF84, SNORD62B, B3GNT4, SACM1L, LOC100132731, KNL1, LOC100134091, OPRL1, MLH3, MTMR10, MRPL42P5, EML2-AS1, RPUSD4, SHPRH, FASTKD4, SNORD19, FAM120A2P, ATP6V0A1, C12orf75, LMBR1,
GNL3, DPAGT1, SNORD18A, SNORA5C, HCG11, FREY1, SMARCC1, ZNF391, LOC100505951, ABCF2, ODAD1, SUZ12, PITPNA, ZNF268, RITA1, CEP295, FRG1BP, RNASEH2C, BRAF, SLC25A53, NDUFAF3, TAS1R3, SPDYE1, RPUSD2, DRC9,
NUP153, PARN, MBTD1, LBR, TEX22, PPM1M, ORAI2, GPHN, PHF3, CASP8AP2, POT1, CDK13, ZNF343, TBX10, UBA5, ABCB10, ZNF839, ZNF26, ARMC2, AGTPBP1, EZH1, KMT2E, RPS15A, GUSBP2, HSP90B1,
ATG2B, COA1, ATP6V0E2-AS1, DPF2, TBX21, EDRF1, ZNF706, OGT, PROCA1, LOC100506472, SLA2, SLC25A45, LRRC58, LINC00957, NPAT, MMS22L, TEX9, ZSCAN32, ZNF248, RLIG1, CHAMP1, SON, TRAPPC8, NUP210, NUDT8,
MALINC1, LOC100507258, TMEM121, FOXN3-AS1, DMTF1, KNTC1, XRCC2, FOXRED1, TDP1, FBXL4, PUS3, MTO1, KAT5, GLOD4, NCAPD3, MIR1304, SYNGR3, ZNF252P, RSAD1, AKNA, GCN1, ZBTB26, PPP1R3E, DLEC1, ZBTB46,
MIR4292, ERCC6L, GARNL3, SNORA5A, SLC2A11, CATSPERQ, PTDSS1, SLC29A1, SETD1B, SYNRG, ABHD14A, SPOP, SH2D3C, NXT2, ZNF212, PRKD3, RPL32P3, KDM8, SNORD5, PRKD2, MIR877, PLEKHA8, CEP83, FOXN3, RAB42,
FANCD2, CDC16, SNORA5B, CCDC66, MIR106B, KIAA1143, ZNF30, SNORD4B, OGDH, IRF5, AXDND1, LRRC27, RAD51D, ZBTB11, DCPS, ZAN, SNORA71E, DERL3, SLC38A1, BUD13, STAG1, GLI4, ANKLE1, ARHGEF3, NLRC3,
SNORA60, PHIP, ANKRD46, BRF1, ASB14, FIGNL1, DNAJC2, CYP27B1, DICER1, LOC730101, DENND4A, ZBTB24, HMGCS1, PCID2, PAXBP1, LIME1, ANKDD1A, TASOR, USP48, LOC100652897, KREMEN2, MAP3K21, RAPGEF1, HSP90B3P, GUSBP11,
ZNF786, AHSA1, SS18L2, MCM7, DESI1, KMT2A, KCNK7, APOBEC3D, RNF135, HINFP, RRP1B, ZNF619, MIR1226, RASSF5, H2AZ2, CD27-AS1, PRPF8, SEPTIN7P2, DFFA, NEK8, FAM184A, NFKB1, LOC100507462, SH3GLB2, MTA2,
KPNB1, ZNF174, UBR2, PPP4R3A, LINC01126, TNFRSF10A-DT, GM2A, ZNF614, GPATCH2L, NUP214, MTMR14, LUC7L3, PARPBP, CD27, SLC25A36, FBXO43, ZNF41, DDX56, GEMIN4, SNHG15, DENND6B, NPTXR, ZNF605, SNORA8, ZNF782,
TRMT10A, NICN1, SEMA3G, TSHZ1, IKBKE-AS1, DIABLO, SECISBP2, FNDC8, WDR48, CREB1, ST6GALNAC6, IPO5, ACAT1, ZGRF1, ZNF253, TMEM52, BIVM-ERCC5, BLMH, PROZ, SP2, ZNF823, SCRN2, OTUD6B, ZNF589, VOPP1,
SIN3A, EFCAB13, WRN, KRABD3, MIR25, ICAM3, ZNG1F, LTN1, SNORD19B, ZNF768, NUDCD3, FBXL6, GPATCH8, SNORA29, ZNF473, ANKRD12, ZNF800, SCARNA12, CASP10, KAT7, CUL1, NPIPA5, ZFP90, TOPBP1, INSIG1,
TXNDC5, UBE2E1, ATAD3C, THYN1, KLF13, TMEM109, NHLRC4, CUL4A, TTC33, SNAI3, BHLHE41, FAM117A, PMPCB, PRRC2C, KMT2C, SAMD10, SHLD2, DNAH1, PAPOLA, ABHD1, NAIF1, MIR4517, TEDC1, LOC100507419, NKAPD1,
DHRS13, ZNF652, ESCO1, SOAT2, ZNF7, SMARCAL1, TM7SF2, LINC01431, SNORA20, LOC100507557, TNFRSF18, ZNF836, MANEA, RSKR, ALKBH8, PGGHG, MIR93, ABT1, NAALADL1, DCAF17, EIF2AK4, SLC33A2, ZC3H10, FANCD2OS, CRY2,
CCDC88C, CLP1, LOC728743, LRRC69, SQLE, DDN, ABHD15, SPIDR, TRMT11, APOBEC3C, POLE2, OSBPL7, CRBN, MEX3C, SNORA50A, ZNF783, MYBL2, FADS1, TNPO3, BMP6, SNORD18B, SPDYE3, TRMT13, IKZF5, ZNF420,
LCT, IKBKE, SNORA40, CNBP, NR2C1, BMI1, ZNF740, PNRC2, HMBOX1, CORO7, ADAT2, BCORL1, NFATC3, TMEM209, NFX1, CBLL1, SRPK2, FKBP11, CAPN7, TIMM22, SETX, MIR548AA1, PDCD4, SETD2, ZNG1B,
GOPC, JRK, MIR548D1, ZNF252P-AS1, TPST2, SMC5, TSNARE1, LAMB2P1, DLD, MED13L, MTDH, NEK9, LOC100130428, NAA25, CCM2, NSUN5P2, LRRC34, HSPA12B, PITPNA-AS1, ANAPC5, POLM, GIPR, ARID2, CPSF2, ETS1,
SNORA18, SNORD18C, PAXIP1-DT, HSD17B6, SNORD45A, DARS2, ZC2HC1C, ZNF34, ORC5, LIMD1, MYC, OSBPL8, ZDHHC11, SYVN1, LIMD1-AS1, API5, TCAF2, NSUN5P1, ACBD4, ZNF236, COMMD3-BMI1, LOC100506276, CRLF3, MIR4657, ERCC5,
WNT10B, CUTALP, CNOT4, ZNF441, NPIPA1, SNORD6, ZNF530, CORO7-PAM16, HNRNPR, VPS13B, UBE2J1, BCL2, RAD54B, PATL2, MED22, FANCB, PALS2, NRF1, ZNF140, ZNF559, TAS2R19, CLASP2, VWCE, TMTC4, WDR6,
AQP3, PIM2, CBX7, PMS2P1, INTS4, MST1P2, ZKSCAN4, MRPL10, ADCK5, DUSP22, TTC16, NAA80, MIR3153, ZDHHC14, NOL8, FBXO41, RTF1, OVOL3, MIR647, CLDN15, C2orf92, HDHD2, MIR7-1, SNORD42A, TUBGCP3,
LUZP6, KIF15, MTPN, ATP5MC1, BAK1, MT-ND4L, EDEM1, LOC100506302, RASGRP4, ANKRD36B, CYP2U1, DLAT, ZNRD2-DT, KIAA1586, SLC35A1, TLR9, CCNY, SEPTIN3, IARS1, MBNL3, SBNO1, ST6GALNAC4, ZNF300, SLC30A4, SNORD98,
POLE3, DENND11, ESR2, PHKG1, STAT5A, OIP5, CCDC62, TMED10P1, TEX19, GABPB1, MROH1, INVS, SMPD5, IFNAR2, ZNF559-ZNF177, UBIAD1, LOC100653247, PRP4K, TCF20, RALA, ATRIP, BIVM, RBBP6, VAMP1, BLOC1S6,
EME1, CDC40, ZNF202, ESF1, ZNF493, ARHGAP11B, CELF6, CLUHP3, TKTL1, UBTF, TENT5C, PUM2, ZNF169, GATM, BLOC1S5, IL27RA, DIXDC1, SNORD31, NPIPA3, NAPEPLD, LOC100506922, CACNB1, SNORA3B, BTN3A2, WDR90,
UTP18, LOC100133331, SYNCRIP, CSGALNACT2, SEMA4A, WDR76, AQR, ACTR8, POLR2J4, PBX2, ZNRF2P2, VPS39, POLR1B, NKTR, SNORD59A, DUS4L, DALRD3, TBX6, ZNF101, KIF21B, ATP13A3, RGL4, EPB41, TARBP1, PALB2,
SENP6, ACAP2, ZNF770, FDX1, SELPLG, NEK4, RAD51-AS1, REL, MRPL32, E2F5, COL4A4, RALGPS2, LTB, GHRLOS, TSACC, PPP1R9B, SNORD69, PAXBP1-AS1, PCOTH, TBC1D31, ZDHHC11B, SNORD58C, OXNAD1, MGC16142, VIRMA,
RNMT, ZSCAN25, SASS6, PROX2, SLC37A4, SDHAP3, INPP5K, ZNF16, TTF2, MIS18BP1, ANKRD40, NUP98, NLRP1, UCP3, KCNH4, ARHGEF9, MEI1, DPY19L2P2, STMP1, SMC4, SNORD67, WEE1, CDK5RAP3, PAQR4, COL4A3,
PDK2, PABPC1, SCARNA27, ALMS1P1, NUSAP1, KDM4D, MRM3, ZNF207, AKAP19, IFI27L1, VPS51, NR6A1, CABIN1, ACRV1, ZNF177, RPL30, LINC00265, ZNF292, XRN1, PTENP1, NFE2L3, ACAD11, POU2F1, FAS, ZNF527,
PAAF1, SPOCK2, FAM24B-CUZD1, MED1, TMEM168, ALKBH1, ZNF282, FCGBP, CLNS1A, RNF32, CNDP2, PDE4A, TP53INP1, ZNF623, YLPM1, RECQL4, THUMPD3, PGBD2, POLR3B, UVRAG, MPLKIP, TMED4, MOGS, CCR10, CCAR1,
CLPX, MRPL50, CUL2, SLC30A3, TRRAP, NEMF, PGAM2, SND1, TTC31, C9orf43, ZNF726, ZNF480, ANKS6, NKRF, SNORA62, DNHD1, PTPN6, ARHGAP30, TMED8, CTR9, ZFAT-AS1, RSBN1L, PANK1, GMNN, ZNF506,
MSANTD4, ZNF14, ZNF10, ZNG1A, SNORA25, CORT, ATP23, KCTD20, UBE3D, NDUFAF4, TGDS, CENATAC, SRSF10, FAR1, CHD7, DGAT2, ZHX1, AMPD1, LOC100507250, PLCB2, EPM2AIP1, SLMAP, SNORD14D, GOLGA8A, PACS2,
TMEM97, SRPK1, ZNF141, SEPTIN1, RBIS, LDHAL6A, CLDN20, PIM1, CNNM3-DT, ABHD3, SNORD42B, LOC100129104, CCDC78, NEU3, VRK1, LOC100288162, DECR2, PIGH, C3orf49, MCM3AP-AS1, QARS, LOC100289561, TOMM70, MTFR2, VPS26B,
ZNF426, ZNF709, WASHC4, CATSPERZ, ARHGDIB, COQ8A, SSBP1, BCDIN3D-AS1, MIR4680, CPD, HTRA2, SNORA32, GOLGA2P5, SNORD37, THAP5, ARGLU1, ULK4, ZNF681, SMG1P2, ROCK1, SRRT, ZNF322, MIR4691, PSEN1, PDCD4-AS1,
CREBZF, VHL, CEP76, ZNHIT2, GHRL, ICMT-DT, CEP350, SLC35B4, ANP32AP1, SCAF4, TRNT1, ZNF180, CHRNA10, COG5, WAS, DEF6, MLST8, FNBP4, AGER, RAD54L2, SETD5, LRRC70, POP5, DOCK11, PRR14,
CCDC32, MIR570HG, ZNF550, EPOP, CD37, SNORD16, ZNF416, RORA, KLHL12, CRIP1, CHEK2, RMND5A, AASDHPPT, ASF1A, NOXRED1, ZNF833P, NXPH4, MAPK14, ZNF407, YWHAE, ZSCAN22, PABPC1L, ZNF383, NR2C2, ATXN3,
PARP16, NOP58, ZNF442, LOC642846, USP7, DDX10, DCAF4, TEX10, AMPD3, TBCCD1, PNISR, CARMIL2, PTPN4, SCARNA13, ZNF567, C17orf107, LOC286437, DIS3L, TAF4B, RO60, XPOT, SLC7A6OS, PMS2P2, TMEM126B, ZNF275,
LOC100129216, IL6R, ANKRD49, EML6, SNORD45B, ZNF551, CSNK1E, SNORD119, CCNK, NEMP1, PPP4R2, UQCRBP1, DAXX, SCARNA15, TNFRSF25, RASA4, ZNF251, TYW3, LOC100133315, MIR3652, GOLGA8B, STAT5B, BRICD5, TXNDC11, CEP152,
HNRNPA1P10, LOC100506458, CYP3A7, UBE2MP1, PTGR3, HAUS6, FAM86C2P, HNRNPCL1, CDKN1B, LOC100288069, SNORA66, MKLN1, ORC2, NGLY1, TCF4, USP16, MAP3K7, LOC283588, BCDIN3D, GDAP1, ZWILCH, NPRL2, TNFRSF13C, AGAP2, PABPC3,
LRRC14, MPI, SBF2-AS1, LOC100506596, TGIF2, ARHGEF7, AK7, SLC4A1, SNX31, LOC649330, KMT2E-AS1, WASHC5, DFFB, RAD18, VPS33A, ESYT1, NFATC2IP, SLC38A5, RBM12B-AS1, ACVR2B, ZNF250, CBY3, LOC100506562, RAG1, ZNF639,
ALG9, STAB2, ELAC1, ZBTB2, BMP8B, LOC100134368, SEC31B, ZNF862, USP45, PIK3IP1, E2F2, EPC1, TIRAP, RAB37, RCC2, CDC26, SNORA41, SLC43A2, PRX, SLC25A32, MARCHF9, CCDC117, KDM2B, SENP7, KBTBD4,
LRRC39, PIK3R4, PRR5, LINC01089, MIR4461, MCF2L2, TMEM145, SEMA4D, HERPUD1, SMC2, TOP2B, PMCH, DMXL2, ATG9B, CEP85L, B4GALT3, SHOC2, TRAF4, HSD17B8, DCAF13, HECA, PEX12, SNORA72, YWHAEP1, UBN2,
CPSF7, GATC, TAS2R68P, CBLN3, LOC100506518, SYCE2, RPSAP9, WDR81, DCAF16, AKAP5, LOC100505620, ZBTB38, RFC4, EMSY, FAM216A, ADM5, ENO4, B4GALT1, PNLDC1, ZNF615, NDUFA5, MIAT, CTC1, LOC100507346, TYW1,
LOC100506282, HNRNPA2B1, KPNA5, LINC00852, CIDEB, INO80, MEN1, ZC3H12B, GNRH1, PBRM1, CSK, POLR2G, HSH2D, HERC2P9, ICE2, CATIP, ABHD13, ALKBH4, SPCS2P4, DCAF13P3, CEP192, MYO1F, GRK2, GNMT, PLAG1,
ZNF510, RBM12B, ZNF813, C3orf62, PHF20L1, SNORD30, SNORA84, SRSF6, HESX1, ZNF181, PHF21A, SNW1, MGC27345, CLK2, CFP, ATP8B2, ZNF136, MIR4743, C9orf78, ADNP2, TADA1, GHDC, SEL1L, USP4, ZNF267,
LOC652276, NKAPP1, LOC653739, RAP2A, HLA-DOB, CD79A, ANP32B, LOC100653061, POU2F2, ZNF844, PHF6, ARL17A, MSL2, NPIPA2, RIC1, MED26, ZBTB32, SNORA1, PATL1, CARNS1, INIP, LOC100294341, VPS13C, PPP3CC, TFDP1,
TFEB, COQ3, GTF2A1, RAD21, MIR3651, SRRM2, EFCAB12, ZNF563, LOC100129924, SNORD101, ALG3, FAN1, TMPO, SNORD45C, LOC441242, LOC100130705, HMGN2P46, SNORD78, TNFAIP8, LOC100128164, RGS19, ZBTB11-AS1, LOC728323, MARS2, TGS1,
PRDM1, TUT1, COMMD3, PDE6G, NME1-NME2, ZNF578, ATXN2L, ANP32E, HCLS1, SNORD100, ZNF274, HEATR4, BFAR, ZNF772, CUTC, SNORA63, NAA16, BBIP1, ZNF792, USP15, ALG1L2, RINT1, PRKAR2A-AS1, ARID4A, CCDC69,
SRRM2-AS1, MIR4271, NBPF3, SNORD15B, NCAPG2, FBXL22, TMEM243, RASSF2, GRINA, DHX30, GET1, IFNAR1, TSEN2, FAM86HP, ST7-AS2, WDR27, PTPRCAP, DPP8, PAOX, SCAMP3, MIR1248, JAGN1, ITGB2, ZNF17, CDPF1,
SNORA33, CHDH, CDC25A, TOR3A, ASIC3, ITGB7, SOAT1, CNPPD1, NAA60, PSMC2, ARHGEF6, CYP2R1, MAN2B1, GALNT1, PMS1, RBM45, PIP5KL1, ALOX12B, ZFP14, ANKRD6, USP47, ZNF91, MZF1, NOS3, YOD1,
KDM2A, SNORD14B, EP300, PANK4, KANSL1, AGBL2, HSP90AB2P, NPIPB4, DDX59, SLC7A6, LOC390937, MRTFB, SOS1-IT1, YEATS4, POLQ, SFXN2, SNORD56, UBXN11, POLD3, SNU13, ANKRD44, VPS41, TBP, ZNF57, CWC25,
TMOD4, CRYGS, FAM120C, SF3B1, MT-ATP6, SF1, SMA4, HNRNPUL2, ST7-OT4, RASA4B, LINC00235, ALAD, ZNF655, LINC00921, BNIP2, RUMY1, ZNF747, ZNF767P, ZFP36L2, WDR91, DICER1-AS1, MT-CO2, LOC100506634, TOMM6, DDX12P,
SCAF11, TAF1L, TBC1D10C, NFRKB, ZBTB1, ANO9, ZNF189, SNORD27, PRR3, DENND2C, NOPCHAP1, CARS2, HERC2P2, BAZ2A, LARP4, INO80B, LCP1, LOC100506730, NFKBIE, NOLC1, ALDOC, SEC11C, FAM86FP, LOC653712, ANP32CP,
ESAM, TMEM268, SYNE3, RBM48, ACVR1C, TAF1D, FAM120AOS, POLR1HASP, ENTPD1-AS1, CCDC174, LOC644656, ANKRD10-IT1, ACSBG2, KLRG1, SPCS2, ZNF394, H2BC7, RPS6KA5, HACL1, IL17RB, LOC286367, PPTC7, LEMD3, ATF6B, SRSF5,
TBC1D2B, MIR3934, UBAP2, ARHGAP4, ZSWIM3, TATDN2, UBE2D4, ITGB1BP2, ZMYND10, LEAP2, ZNF876P, ZNF3, ARID3B, ANKMY1, ADORA2A, ZNF93, LASP1NB, TMEM68, RRN3, LOC100630923, TLL2, MIR3176, SNORA16A, LOC100652894, NRM,
ZNF227, PTCD1, ALG8, LTV1, CSPP1, CYP51A1, SNORD81, BRPF1, ZNF263, ZNF184, EML5, SYNGAP1, CNBD2, NOM1, PVRIG, GMFG, LOC100287329, NXPE3, SNORD73A, PDCD7, PARGP1, KAT6A, JAK3, ASTE1, RBM33,
MFNG, RBM28, GCNA, ITGAL, ANKAR, UBAP1L, LIN52, NPPA-AS1, HIGD1B, MST1, RPL22, SNORD54, DDI2, TOR2A, ATP6V1C1, ANKZF1, SNORD94, SNORD4A, RELB, SNORD58A, BCOR, LINC03040, CCNF, RBM5-AS1, EPOR,
TLCD1, CFAP68, TMEM126A, CLCN6, EXOC4, SNORD29, NPHP3-ACAD11, SUMF2, ST7-OT3, VPS13A-AS1, UBE2D2, XPO1, MED24, PCGF6, TRABD2A, NUP133, EBLN3P, CNST, ARFGEF2, ZNF138, MGAT3, RAB3GAP2, CCDC88B, ZBED6, DHX8,
ABCA17P, EXO1, TRIM72, SNORD35B, TAF5, SNORD2, SLC22A20P, SNORA24, WNT3, ARSA, C19orf38, TPR, OAS2, DNAJC24, ZFYVE26, ZBED5, PPIG, NARS1, PRDM2, CCDC28A, CATSPERD, IFI16, SMC3, BCL2L11, ELP1,
TMC8, GFM1, LOC100507437, NFKB2, MIR1291, SLC7A5P1, YAF2, SNORD14A, PCF11, PLCG2, SNX1, EIF2B5, C2orf76, TMC2, IMPDH2, ST7-AS1, ZNF775, C9orf72, SET, FAM133B, BCYRN1, DNPH1, POLA2, EML3, ZNF100,
SMAD4, INHBE, INTS5, BACH1, ZNF35, SIGMAR1, SNORD60, MARK3, SNORD14C, U2AF1L4, RRM2, LOC100506473, U2SURP, NUP43, LOC171391, NDUFAF1, ANKRD36C, LYG2, ATG16L2, USP28, ZNF335, MAP3K4, NIPSNAP3B, EXOG, SREBF2,
ANO7, BKGD, NFATC1, PLXNC1, MACROD2, LDAH, SNORA10, RBM15B, EBLN2, TREX1, C21orf58, HIVEP3, ZNF585A, DEPDC4, KANSL2, CXXC1, SNORA71C, ELP3, CSKMT, NCOA3, EPM2A, YAE1, SNORD44, RPL23A, HSF2BP,
CHRAC1, ZUP1, GON7, POGLUT1, NME1, SENP1, ALG10, RBM44, TNK2-AS1, METTL2B, RASGRP3, MIRLET7D, SLC19A1, ACTR6, ARIH2, ANGEL1, LRRC24, MTAP, ZNF302, SSRP1, GEMIN2P2, TPP1, WDR24, HMGA1P8, TRIM24,
MMP11, PCNP, VN1R1, CCDC12, ZFAT, EPRS1, THUMPD1, CUL5, IL12RB2, CTAGE7P, PABIR1, SPARCL1, FAM76B, LOC100506551, ACAT2, LOC284837, GOLGA2P7, SNORA4, RNF113A, TBC1D12, GTPBP3, NCKAP1L, FANCM, MRM1, RSPO1,
SNORD59B, YBEY, TAS2R5, SNORA2C, ZNF350, DPY19L2P3, CTDSPL2, AMER1, ECT2L, HCST, MIR590, EFCAB10, EMC2, UBE4A, SNORD28
